Jak-stat signaling pathway (JAKSTAT)
Drosophila melanogaster, FlyBase signaling pathways

Identifier: FBgg0000883
Child terms with annotated genes: Positive regulators of jak-stat signaling pathway (JAKSTAT-P) (16); Negative regulators of jak-stat signaling pathway (JAKSTAT-N) (18); Jak-stat signaling pathway core components (JAKSTAT-C) (7)

Positive regulators of jak-stat signaling pathway (JAKSTAT-P) (16):
asrij, BRWD3, Cdk2, Cdk4, Cnot4, CycD, CycE, drn, Imp, jumu, lin-28, mask, p115, Prx4, shg, Stat92E

Negative regulators of jak-stat signaling pathway (JAKSTAT-N) (18):
apt Cul2 Cul5 E(bx) EloB EloC et ken lig mir-279 mir-let7 Ptp61F pzg Rel Socs36E Socs44A Su(var)2-10 Uba2

Jak-stat signaling pathway core components (JAKSTAT-C) (7):
upd1, hop, dome, Sarm, Stat92E, upd2, upd3
